GPR174 (Homo sapiens): relations recorded in MSigDB transcription factor motif sets

GPR174 has its expression controlled by FOXF2; FOXO1; FOXO4; JUN; MEF2A; REPIN1; TCF3; TP53; ZEB1; ZNF384.